basal cell carcinoma
Rattus norvegicus, Alliance of Genome Resources disease annotations

A skin carcinoma affecting basal cells.

Identifier: DOID:2513
Synonyms: Basal Cell Cancer; basal cell cancers; basal cell carcinoma of skin; basal cell carcinomas; basal cell epithelioma; Basal Cell Epitheliomas
Parent terms: is a skin carcinoma; is a Basal Cell Neoplasms
Child terms with annotated genes: basaloid squamous cell carcinoma (1); Multiple Basal Cell Carcinoma (5)
Evidence codes: IEA electronic annotation

Associated genes (16):
- Bap1 (BRCA1 associated deubiquitinase 1): implicated via orthology, IEA based on BAP1 (Hsa)
- Crnkl1 (crooked neck pre-mRNA splicing factor 1): implicated via orthology, IEA based on CRNKL1 (Hsa)
- Ctcf (CCCTC-binding factor): implicated via orthology, IEA based on CTCF (Hsa)
- Ctla4 (cytotoxic T-lymphocyte-associated protein 4): implicated via orthology, IEA based on CTLA4 (Hsa)
- Oca2 (OCA2 melanosomal transmembrane protein): implicated via orthology, IEA based on OCA2 (Hsa)
- Ogg1 (8-oxoguanine DNA glycosylase): marker via orthology, IEA based on OGG1 (Hsa)
- Ptch1 (patched 1): marker via orthology, IEA based on PTCH1 (Hsa) | implicated via orthology, IEA based on PTCH1 (Hsa), Ptch1 (Mmu)
- Ptch2 (patched 2): implicated via orthology, IEA based on PTCH2 (Hsa)
- Rasa1 (RAS p21 protein activator 1): implicated via orthology, IEA based on RASA1 (Hsa)
- Rpe65 (retinoid isomerohydrolase RPE65): marker via orthology, IEA based on RPE65 (Hsa)
- Shh (sonic hedgehog signaling molecule): implicated via orthology, IEA based on SHH (Hsa)
- Smo (smoothened, frizzled class receptor): implicated via orthology, IEA based on SMO (Hsa) | marker via orthology, IEA based on SMO (Hsa)
- Tp53 (tumor protein p53): marker via orthology, IEA based on TP53 (Hsa)
- Vdr (vitamin D receptor): marker via orthology, IEA based on VDR (Hsa)
- Xrcc5 (X-ray repair cross complementing 5): marker via orthology, IEA based on XRCC5 (Hsa)
- Xrcc6 (X-ray repair cross complementing 6): marker via orthology, IEA based on XRCC6 (Hsa)

Further genes annotated to more specific terms (2):
- Sufu (SUFU negative regulator of hedgehog signaling)
- Gli1 (GLI family zinc finger 1)
